Organism: Homo sapiens
Source: Harmonizome dataset JASPAR Predicted Human Transcription Factor Targets 2025
Set type: transcription factor
Association: target gene-transcription factor associations predicted using known transcription factor binding site motifs
Measurement: association by computational motif search

Genes (2500):
PRR20E, KLK6, PRKCA, BCL11B, TMEM87B, PNCK, RGPD2, ZNF480, TMC4, BRD1, NOTCH2NLB, GIGYF1, DCHS1, UBE2Q1, FAM171A1, ETF1, UBL4A, DPEP2, FMNL3, BRD4, LCN6, KLHL21, CDC42EP5, CHD6, CREBBP,
POU3F1, SHANK3, HCN2, PURG, BCLAF3, CD209, KMT5B, RORA, CADPS, ARHGAP21, TMEM271, POLR2J3, SLC22A23, CYTH1, PGBD5, KCNMA1, H4C15, PPP3CA, AFF2, CACNG6, ZIC2, PITPNA, ANKRD50, CARD10, MVB12B,
USF2, FBXL14, NLRP3, PGP, KMT2C, SCO2, CRTAC1, RCAN1, GPRIN1, TAF5L, ANKMY1, NAA38, DNMT3A, DPEP3, CLASP1, WIZ, PANX2, TMEM253, RNF212, NPIPA8, MAP3K9, ASPNAT, SEL1L3, CDYL2, BEX2,
CCNI, TXNDC5, TTLL12, ADAMTSL4-AS2, KCNH8, STK39, ZBTB2, NOL4L, PPP1R9B, RCAN2, TM9SF3, TTC9C, HNRNPUL2, NBPF10, ANKRD28, WRN, ANKRD44, GSE1, RSRC1, SHISA6, CPNE2, PXDN, KCNQ3, CST3, SLC17A7,
ABL2, EGR3, USP48, QTMAN, ANKRD11, MYCBP2, NCAPH2, GPR153, KCNN4, CTDSPL, LY75-CD302, RRM2B, NCKAP1, CCZ1B, DMRTC1B, MEX3D, TLE2, PCBP3, LOC102724428, URB2, RASGEF1C, FAM174C, FAM120A, TNNI3, CHN1,
SETD5, TAPT1, WNT6, DOK7, PARD3, TCFL5, PPHLN1, NRAS, ELFN1, TRIM6-TRIM34, STRBP, MIA3, SMCO4, AGO2, MYO1E, CLIP1, H3C7, FNBP1, EPB41L4B, PITX1, LONP1, DCUN1D2, NALF1, GNAQ, KRTAP5-1,
CBX4, NIN, ADAMTS16, GIT1, LRP8, UBE2M, FBXW4, MAPK3, PHF13, UNC79, BTBD7, CERS6, NCOA2, SH3BP4, ELF2, SPG7, TMEM200C, BEGAIN, USP9X, HMGN1, ATXN1, GRID1, CNKSR3, CD24, PSMD13,
SIRT3, AHDC1, MAFA, USP12, TMEM132B, BSPH1, POLK, CNTN3, SIX5, RBM14-RBM4, MED13L, CMIP, RNF19B, RAB11FIP3, MBOAT2, GAREM1, B4GALNT4, FAM131B, PCSK7, CTAG1B, USP24, FXR2, UBXN6, LRIG1, PDS5A,
PSMG2, GRIN2C, GRB10, HSPG2, YBX2, SYNDIG1L, CCDC93, BRD10, TMSB15C, ADCY9, PPP1R13B, LARP6, KCNB1, DDX6, YAF2, SLC32A1, HCN1, CEP57, ANKRD13D, CHD1, FRRS1L, DACH1, ST3GAL2, ILRUN, KCNJ4,
GIPC1, FAM193B, SHC2, CASKIN1, TMEM185A, COASY, GDF11, CHCT1, SPIRE1, SMG1, NRXN2, NCOA3, FLRT1, HELZ2, ST8SIA6, ARHGDIA, SRMS, MAFG, ZFTRAF1, RBBP7, TNFRSF4, NOTCH1, NPIPA2, PRRT4, IL11,
SIM2, ASH1L, XKR4, GUCY1A2, PHF21A, SLC6A8, AXIN2, PITPNM2, SHANK1, RIMBP3C, RIMBP3, CTXN1, ELOF1, SLC25A6, FAM240C, MTRR, TSEN54, MMP23B, PURB, ZNF652, SCUBE1, CHCHD7, GSK3A, TUG1, ZNF768,
REPS1, ZFR, ISM1, JAG2, PRR36, TXN2, PHF21B, GSPT1, HNRNPA0, UNC13D, OPN1MW3, CORIN, CMTM4, IZUMO4, UNCX, PTPN9, LY6H, NOTCH3, BICD2, PAOX, GPR143, SHROOM2, CELSR3, IFT25, ADGRA3,
POLR1D, GPC1, ANKRD17, MRPL40, STK40, THRB, PKD1, MYLK3, AHCTF1, SPPL3, CSTB, FEM1C, ARL4C, MNX1, MMP16, LRRC42, ATL2, TSTD1, LRRC4, KDM5B, KCNH2, ZMYND19, PITPNM3, SLC6A4, CBLN1,
NGB, MSTO1, SCYL1, ATP5F1D, C1QTNF5, CERS1, RELN, EPB41L2, PABPC1L2A, RNF228, KIAA0319L, TBCD, AMFR, ABR, LRRC75A, SMARCC2, CHST1, ARHGAP39, KCNA7, ARL17B, SHOX2, HNRNPC, CACNA1H, MELTF, SHISA2,
ARMC6, AKIP1, DENND2B, RCOR1, AP1S3, FGFR2, ZDHHC11B, OTUD7A, PIP5K1C, TRIM33, EML5, TCF7L2, VEGFB, TMTC1, FIGNL2, MYO5A, KCTD11, HECTD4, SLC9D1, SMIM10L2B, ARHGAP32, HAND2, GNPDA1, NFATC1, DAPK3,
PLIN4, MYBPC2, PRKAR1B, HNRNPD, TMCC1, EZH2, CATSPERZ, JAZF1, SLC25A22, NXN, DCAF5, CD99, ADCY6, ACD, RGPD3, LARP4B, IRF2, OLFM2, HSD17B14, SCARF2, ZNF629, NEXMIF, FAHD1, MTHFD1L, ISYNA1,
GDNF, DGAT1, SLC44A4, DUSP4, ANPEP, ABO, MORC2, PXMP2, PLAG1, PRICKLE1, DNM1, SMURF1, MMP28, PCYT2, ARFGEF2, CDK17, HTR7, PKN1, FOXD1, HMGB2, PDGFA, AGRN, NXPH4, CDH2, FZD8,
KCNJ11, IGDCC4, PPP4R3A, TPPP, TOP2B, PDE7A, HTR1D, CPNE7, ITSN2, DLG5, TSPY10, FBXO36, KCND3, CYS1, ZMAT1, JAK1, SRCIN1, ATP2B4, RGS9BP, MYH9, WNT7B, MAP3K12, VPS54, BHLHE23, CHST9,
FOXK1, PAXIP1, IFFO2, P2RY8, C8G, FBXW5, STON2, TLE5, SAMD1, PHF23, BICDL2, ERRFI1, RARRES2, ELOVL7, ELFN2, EP400, TCEA2, KCTD12, ZNF846, IGF2BP2, SHROOM1, AXIN1, POLGARF, CCDC85C, TCF3,
CHST15, NTRK3, MBD1, FBXW7, COMMD7, FKBP8, CERK, VAV2, HDGFL3, HDAC9, TBC1D2B, SH2D7, SNTG2, LRRC4B, CADM4, ZNF281, HNRNPU, NAB2, MED16, RBMS1, C2CD2, RBFOX2, GPR173, POTEF, ALKAL2,
TJP1, REEP5, TARBP1, SPESP1, TUBB4A, NUDT3, TCF15, PROC, LMBR1, SAP130, CDT1, CLUL1, ZNF148, PDCD7, RRAGC, PPP4R1, FAM76B, APBA1, AMDHD1, SLC17A5, KIF3C, NTN4, MTCL2, MACROD1, SLC25A23,
UBL3, RAPGEF1, HS6ST1, LYNX1-SLURP2, TARS3, LRRN2, CHTF8, DERPC, SHB, DGKD, FAM25G, CTAG2, IGSF9B, APOC4, LATS2, NPPC, MOB3A, SSBP2, CDKN2C, SLC12A7, SUGP2, OSBP, TEX9, EHMT2, TMEM130,
ZNF395, PACSIN2, ONECUT1, SHANK2, SYCP2, TNIP2, PPTC7, ABCA5, XYLT1, SYNJ1, SSX2IP, C2CD4C, SCN1B, PHIP, TWIST1, PLPPR3, FAM110C, CHKA, SOX18, AGPAT3, TNFSF4, ZFR2, BLTP2, CACNB1, VDAC1,
ELAVL3, AEBP1, LTBP3, CYBA, SSH1, TSNARE1, SLC35D1, HSF5, SEC16A, BNC1, SLC43A2, POLD2, PPY, WNT9A, LILRA6, A4GALT, PTPRN, RC3H1, EIF6, ENTREP2, LGR4, IRS1, HCFC1, GAL3ST3, UXS1,
SEMA5A, OGA, CYTH3, TONSL, CASK, PTBP1, CSNK2A2, EGLN3, KIAA0930, PRSS33, LIN9, LRRC75B, RTP3, CASKIN2, WAPL, HID1, CFAP90, HAGH, SIX4, DUSP7, PMEPA1, MINDY4, ITGB2, DDTL, SNRPD2,
SCAI, WDR59, KHSRP, LRRC8E, CHKB, PXDC1, SLC6A3, EHD2, SYDE2, LPAR2, BCKDK, LYNX1, SH3GL1, ANK1, SNAPC4, BRD3OS, STAU2, PLPP2, RAB11FIP4, HELZ, ADGRG2, MAP4K3, HAUS7, CDC42EP4, ALPK3,
PYGO1, HP1BP3, PER3, APOB, SEC14L2, GALE, CEND1, GRIK3, GOLT1A, RPH3AL, CSRNP2, MAZ, MICALL2, SAMD4A, TEAD4, PITPNM1, NOG, FGF22, ZBTB22, FAM89A, KCNG1, GNG12, SMIM44, INSR, DOCK9,
HDDC2, TAMALIN, ANKS6, WDFY3, RAPH1, LENG9, PTPRT, PGAM4, GNG7, ADGRL1, MFHAS1, SLC6A20, PDZD8, SLC24A3, LIMD2, NKX6-2, ELMO1, FLT1, EIF4G3, CDK19, SIN3A, ZNF367, TDRP, WIPF1, AKT2,
VCY, SLIT3, RBPMS2, SCRIB, RHOT1, CEBPA, PPM1F, RASGRP2, TXNDC11, UBE2G1, PSD2, UBAC1, CAMK1D, TSPAN14, RHOD, NSD3, ASPG, WDR81, INTS3, SMARCD2, EVPL, PRKCE, UXT, KNDC1, SH2D5,
PLXNB2, ZNF703, LONRF1, IQSEC1, PPP1R1A, PPIP5K1, PROCA1, LOC390937, ALYREF, PHLDB3, KLF16, TP53TG5, NFYB, SERPINE2, TRIM11, JPH1, TMEM132D, CDC42BPB, GPHRA, CFAP410, CCDC6, ID2, WIPF3, NKAIN2, CDK4,
MAPK9, WHRN, SERF2, ANKLE2, RPS6KA3, NANOS1, PWWP2B, NHLRC1, ADAM11, RAB3B, DIDO1, LMF2, GSC2, REEP6, PIGZ, ZNF343, PIEZO1, EBF3, SMAD7, CAMSAP1, SP3, POU6F1, MAP6D1, CCDC9, TNFRSF25,
RIMS2, MAD2L2, TTLL9, DUSP15, MCRIP1, ITPK1, MAP1LC3B, PTCH1, NTN3, CNOT12, CLSTN1, IGDCC3, CA2, TLCD3A, MXD3, INPP5A, SLC6A9, ETNK2, RNASE1, CDPF1, RYK, STAU1, ERICH6, USP34, C1QL1,
RNF103-CHMP3, TSPAN10, NBPF14, NTAQ1, ZMYM2, FOXA3, FOXJ3, EID2, TNFRSF14, HIPK2, GAMT, CTNND2, HOMER1, DENND5B, COX4I2, LINGO3, TMSB15B, ARMCX2, NUP153, HOXA4, VIPR2, ZNF792, INHBB, KLF10, SP7,
LRP12, SLBP, RRP1B, ASMTL, SOX1, TTLL11, KANSL1L, WDR86, SLC1A2, SBK2, SEMA6B, NUP214, SLC25A1, FLII, LY6L, VSIG2, LMX1B, TEX38, RTN2, ABHD17B, USP9Y, SMURF2, HOMER3, WNT7A, DUSP13B,
HCST, RGS7, ZNF704, PWWP2A, DEAF1, LOC102724560, MCTP1, NSMAF, GAS1, GRB2, DAZAP1, APBB1, PPIC, FAF1, ATG4B, GVQW3, ZBTB39, GRIN2D, KCNA3, ELL2, TOR1A, SH3PXD2B, RNF126, KCP, SUMO2,
PRG2, SCARF1, RAB11FIP2, DNAJC21, BCL6B, SLC25A15, CNN3, THAP12, ADAMTS17, FAM171A2, NRG3, GLIS1, CACTIN, UBR5, COPS7B, KATNAL2, LYPD2, NUP210, CREB3L4, HES4, GAB3, GRIK4, PCDH1, TNFRSF13C, FGF3,
ADAP1, WNT3A, UPF2, B4GAT1, POTEB3, CHD9NB, HOXA13, LRRC3, SAMD10, TIGD5, SOWAHB, FOXO6, MCOLN3, SHOX, NOXA1, DRC4, HDHD3, NR3C2, TMEM54, NACC2, SLC41A2, ITPR2, ARL8A, MLLT1, RNASET2,
TENT4A, ANKRD16, ASAP3, TRMT61A, IPMK, DYNLL1, FBH1, MAML3, EIF4A3, ELAVL1, TUBGCP3, H2AZ2, POGZ, COLEC12, TMEM187, GPR3, GALR2, JMJD8, SPTBN1, FSTL1, ZNF628, SPTSSA, SYNCRIP, DMTN, KRTAP5-2,
ORC4, RAB40B, SPPL2A, RNASEH1, TUBB4B, UNKL, BRF1, SPIB, CACNA2D3, AZU1, DGCR6L, STARD7, TOX, SSC5D, CYP27C1, KRTAP5-7, SF3A2, CNTN4, DACT3, CYRIA, SLC44A2, CBX2, CCDC40, KYAT1, ZSCAN1,
COG1, TANK, ZNF200, UPF1, VPS37B, RNF208, CDCP1, SETD1B, TP53RK, SLC52A3, NCDN, MTMR14, UBE2J1, BBS9, YWHAE, SMAD2, PATZ1, PABPC1L2B, RRBP1, TALDO1, DAND5, KRT9, CLCF1, ZFPM1, TFDP1,
B4GALT5, CRTC2, JUND, WNT11, EGLN1, AMH, LAMA1, USP6NL, POLR2L, GUSB, CPOX, ZBTB18, RAD21, SPDYE10, TMEM240, ANHX, UBE2J2, FBXL16, LRFN1, KRTAP5-4, INO80D, PCDHA4, HDGFL2, KCTD7, APP,
POLR2E, DSCAM, ENTPD2, PTGES2, KDELR2, ACAN, CERT1, HCN4, NAP1L5, CARD16, PCDH10, B4GALT6, NRBP2, HMX3, CPT1B, YWHAB, SEPHS1, ATP6V1E2, DENND1A, ABCD1, DHFR, SLC25A37, WNT4, THAP4, IRX3,
TBC1D9B, BRD3, MRI1, KAT6B, TMEM266, MFSD6, KIF3B, RHEB, HAPLN3, CARD11, IDH2, DYNC1LI2, UBTD2, ZNF32, IL13, ATXN2L, TLCD4-RWDD3, TEAD3, UBQLN4, ADAMTSL5, NPAS4, OR2V1, FAM78A, FRMD3, TMEM59L,
TENM4, HYOU1, QRICH1, CT45A8, CCT6B, MMEL1, PRPS2, IRX4, PAQR7, NR4A2, CIMIP3, LRP11, SKIDA1, GPR176, SLC39A13-AS1, BTBD2, SAE1, HYCC2, FNIP2, PRMT1, RFLNA, CHSY1, TSC22D1, ZNF787, TRPC3,
EN1, DHDDS, ATP9A, CNIH3, DTNB, SLC4A11, MAP3K10, ZYX, SHISA8, PRKAA2, VEZF1, PLPP3, PUSL1, NFKBIA, LAMC1, TRIM3, GJA3, CHIC2, COPZ2, ANKRD60, MN1, LZTS1, RBFOX3, CLCN7, FAM81A,
SNAP29, DUSP2, KRIT1, DGKI, GALNT18, EIF4G2, THOC7, DECR2, CTU2, TMEM80, NPTX1, TSC22D4, USP4, PANK3, GNB1L, RTL10, SMIM39, MRPL41, NINJ1, CHST14, TTC7A, XRCC2, CORO6, RMI1, PPFIA1,
MYL11, PEA15, LAMA5, DTX1, FBXO32, RTKN, CLDN9, PPFIA2, METRNL, EBI3, FOXL2, GNG4, SLC12A4, ADGRB2, RTN1, PEMT, VEGFC, ANKRD63, USP49, RTN4RL1, IGSF3, FGFR3, TRPV4, ABRAXAS2, SRGAP2,
ADCY8, ZNF260, ACVR2A, RELB, SLC9A7, DENND4B, BRCC3, MSL3B, ATP2B1, PHKA2, TMEM120A, RNF157, NPIPA6, MPC1, DTD1, NT5C2, MRPL30, TAL1, IRS2, BCL2L12, OSBPL11, PDF, ZNF592, PTPRN2, UBE2S,
GNA13, RFTN1, SLC75A1, RGN, SH2D3C, ZSCAN22, FBXL20, IRF2BP1, LAMP3, SNX29, POLR2J, IKZF4, RPS11, SATB1, ZNF197, MAPK8IP2, BAZ1A, RPN1, MEAF6, ADAM10, KMT2B, ANKRD40, WEE2, DENND11, TLCD2,
KRTAP17-1, POLE, DDX19B, NALCN, ZNF362, P3H3, ZC3HAV1L, NPC2, DENND5A, ZMIZ2, GINS1, ABHD12, TBC1D4, FUT1, FGF21, TMEM215, GNPTG, RALGAPA2, SMPD3, WNT10A, BOLA2B, BEND7, IGLON5, CEP104, EIF3J,
WDR37, INSYN1, GAB2, MED13, NUMBL, DNLZ, RC3H2, NDUFAB1, KRTAP10-11, MTMR7, SRSF2, SDC3, COMMD3-BMI1, TTF2, ESRP1, DUSP16, SLC19A2, PLLP, TLE1, XRCC3, ZFYVE21, RNF24, UBE2N, SLC2A13, LGALS9C,
USP36, IRAK1, ZSWIM6, PPP1R14B, TVP23A, TMEM184A, ZNF598, NPW, NKX3-1, RDX, VPS9D1, MEGF6, PRKD3, DENND4A, NKX2-4, MRC2, CIZ1, MCIDAS, ARAP2, RAB6A, TTC13, ARV1, LPAR1, LZTS3, SLC7A14,
DPF1, SCMH1, ABLIM2, FOXD2, STK24, CARNMT1, PROP1, NAP1L4, DIPK1B, ATXN10, MPND, BNC2, MPST, CRLF1, LRRC8B, HRH3, RETREG1, FAM217B, NMNAT2, RAP1GAP2, REEP1, RPS6KA5, CDIPT, AURKAIP1, PIGQ,
RSF1, TSPYL1, SORCS2, DENND1B, TBC1D24, BEND6, AQP5, METTL24, GRIN2A, SLC2A4RG, RAB3A, BAZ1B, TIPE1, LRIG3, GPR108, GDPD5, SLC4A7, TTC7B, ATP5PD, SYT3, ARHGAP35, SLC25A25, MSL1, DST, TMEM250,
ROGDI, CDKN2D, RUFY2, KANSL1, EMX1, LRCH2, ZBTB17, RAB6B, FRMD4B, RSPO3, SNTA1, TMCC3, MXRA7, GXYLT1, PDIA2, CYB5R3, CBX1, SPIN2B, SIGIRR, SLC38A2, FBXL3, KMT2D, ECE1, NCBP3, KCNK9,
PPP2R2A, IQSEC2, IGFBP4, NT5DC3, CD151, RAB35, BTG3, ADAM19, SPATA2L, EXD3, TSPAN15, FLT4, XKR6, ZNF852, CTTNBP2, STK32A, CELF5, FADS6, GNB1, FAM3A, PARD6A, ASPH, PLEKHA7, SHC3, BRSK2,
KDSR, MYO18A, PCBD1, SH3BP2, JAKMIP1, NACAD, KLHL11, FOSL1, GLT8D1, FOXC1, TIMP2, MYO10, AIRE, EEFSEC, ERFE, SAT2, COA8, CDH15, WDR43, IQANK1, ATP8B1, RANGAP1, PTPN3, PALM2AKAP2, DIP2C,
ELL3, CUX2, MSL3, SCAF4, PPP1R3F, TBC1D12, GTPBP6, GALNT9, TSPAN31, COX6B2, IRF2BP2, ZFYVE1, NEMP1, SYNJ2, MRPS34, FRA10AC1, ZBED4, FGF11, ANXA11, LPCAT4, RNF166, NBPF11, ATP8B2, PHRF1, GPR137,
SAV1, TLCD5, MAPK11, ZHX1, SPNS2, OTUD4, GTPBP2, MAD2L1BP, COQ5, MEMO1, HOOK2, RCC1L, SMIM29, COL18A1, HES6, ERLEC1, PRTN3, ARFGEF1, AFAP1, EMILIN3, PI4KA, ULK2, R3HDM2, ENTPD8, GLRX2,
CCDC8, DRD1, RIMKLA, TPPP2, POFUT2, CDH24, PHF2, RING1, ABCC5, SOX13, BAG5, GBX1, SKI, ASGR1, HIBCH, DHX15, ATG2A, NKD1, NAPB, ACSL1, CDKL5, IL20RA, SLC26A1, CRB3, RASA3,
EPOR, INSM1, ZNF16, AGPAT2, IER2, STX10, CIAO3, PPP1R1B, PRRT3, CARMIL2, RRAGD, PKN2, ARHGAP9, P2RX5, ASAP1, TASOR, STIL, ADM5, SLC9A3, PTK6, SOX7, PLEC, CACNA2D2, HJURP, PITHD1,
DHX34, GPAT4, PLPPR2, USP42, MIB1, WDR31, HIP1, STK11, ADIPOR1, UPK1A, LAMC3, PYCR2, CCDC57, PEAR1, MANSC4, DVL2, THSD7B, NOM1, PARG, GNA11, LRP6, ST20-MTHFS, ZNF804B, SLC16A6, PPP2R3B,
CABP2, SGSM1, STMN1, FZR1, ADAMTS2, MAP2K1, NLRX1, POM121C, CIAO1, SFMBT1, RP9, FEV, IRX2, TOX3, GFPT1, PAQR9, HMX1, CASTOR2, EGR1, DHRS13, MMP17, OTOF, MMACHC, DSTYK, FTCDNL1,
SAAL1, COL23A1, PRDM10, TRAM1, KDELR1, PKMYT1, EIF2AK2, TMEM158, PRIMA1, LCORL, FGF8, MYL9, CCDC170, CEP112, LARP1, UBTF, ARPIN-AP3S2, NRIP1, RNF214, HOXB9, DGCR8, MAP3K1, ACAA1, PPFIA3, MAD1L1,
LPIN2, DGKE, LRRC41, PRKRA, PJVK, PTPN11, PGGHG, APOE, GTPBP3, RICTOR, SAA2, EBF4, ASL, TSR3, FGF19, DEDD, NETO2, E2F8, AGBL4, ELAVL4, CCDC88A, MYL5, NDRG2, SETBP1, GAK,
ZNF445, PVR, CTNNAL1, RRP12, RCOR2, LRRC58, PLXNA2, TMEM150C, BCL7B, TCEAL6, LGALS9, SCAMP5, KRT19, MERTK, DENND2D, TMEM175, FAM169A, NRTN, TEX30, MAOB, GLOD5, EGFR, DICER1, ASMT, FYN,
FZD5, TKFC, SYNE3, RAPGEF5, NHSL1, DUSP9, FASN, SYT7, SPTB, LRRC3C, NCALD, SBK1, ANO8, BMP2, ANXA6, BAK1, CCDC117, ICAM5, HOXC8, ANKRD9, PRDM12, NHLRC4, ACE, PEAK1, TMEM201,
BNIP3, RNF216, TXNDC16, PPP1R3G, TBC1D20, PDZD4, LMO1, HUWE1, DDX51, NOC4L, AARS1, DDHD1, MLXIP, MTUS1, ZBTB41, TUSC1, RGS10, SRP68, IMPDH1, TRIO, KPNA1, LNP1, TOMM70, PKM, TIGD2,
ZBTB11, FAM13A, CRLF3, ARMH3, ANXA8L1, PLXND1, NPIPB2, CCDC106, FAM53B, MAB21L4, FSTL4, CCDC71L, REL, TMEM237, NSMCE1, SFTPD, CORO1A, NRCAM, MKLN1, P4HA3, TMEM114, ZNF805, UCK1, PRPSAP1, DIPK2A,
MEGF9, IL15RA, ENO1, POMGNT2, SGCB, COA7, ACSL6, PRR14L, MYO1D, NOXO1, PIP4P1, FAM168B, GRIFIN, NADK2, SOX15, KDM7A, SLC35F1, ELOVL2, NAIF1, KIAA0753, TXNDC17, DNMBP, SEMA7A, SMARCA4, SLC1A6,
RBMY1D, RGPD6, IER5L, CGREF1, SLC35D3, NR2F6, CTDSP2, RGMA, RBM26, PLOD3, KLHDC3, TADA1, NPTX2, ISX, IRF2BPL, SIAH2, DHX33, CDH22, CDK9, RIN1, BAIAP2, MAPKAPK2, ADCY5, FHIP2A, PSG8,
HHIP, SUSD1, TGOLN2, VANGL2, KLHL29, PDLIM7, CDKL4, CACNG7, GPR161, KCNQ2, MKRN1, SP4, ANKRD36C, ACOT12, DISP2, CCDC122, GKN1, ARFGEF3, PPP1CC, GPR75-ASB3, RAB24, SLC15A1, SHLD1, ISG15, TOX2,
TNNT3, ASPDH, JOSD2, SGPP1, PRKCZ, SACK1C, ELP6, AKAP10, RPL8, MKX, DUOXA1, PLA2R1, CERS3, KAT2B, HDAC5, SS18, ATP6V1A, GJB2, APEH, MMP24, RPS2, KCTD9, RAB25, NDUFAF6, MYB,
PRELID1, RBM4B, ARL3, SFXN2, RAB20, PIK3R1, CNOT6L, APCDD1, KLF13, LNX1, SLC6A17, MIPEP, NAA10, KLK5, ZDHHC14, RUVBL1, KPNA5, KSR1, ERLN, CPEB3, METAP1, RGS19, LOXL4, DOK5, ZNF566,
NCOA6, ASAP2, NTF4, PHACTR4, ZNF496, PLA2G7, TBC1D10B, GATA5, SMIM32, MIA, SEMA4D, SLC2A1, HERC3, PITPNB, RUNX1T1, RASAL3, GABPB1, KLF2, HYAL3, MYL7, HUNK, SUV39H2, CPSF7, SDHAF2, LMTK1,
MACROH2A1, GPSM1, ACOT11, NAA80, NUSAP1, LATS1, KL, RELA, CLIP2, CDK18, NTHL1, LGALS12, DZIP1L, ANGPTL4, CCNK, NEUROG3, ABHD3, UBE2R2, ATP6V0D1, MCF2L, RAD51, SLC7A8, SETD3, FTMT, DPF3,
TNFSF12-TNFSF13, ZNF337, POLR2J2, RET, FBN1, ATG4C, KLC4, TYSND1, SCYGR1, SLCO3A1, DDX39A, ACP5, NIPSNAP1, QTRT1, PEBP4, MYLK2, CDAN1, ZSWIM9, TPST1, RHBDF1, ZNF552, DPYSL4, KCNK6, HS3ST6, ZXDA,
PRSS36, PPDPF, N4BP2L1, PAXX, DIPK1C, PDCD6, MADCAM1, TRIM14, BORCS6, TIPIN, MAFK, SNED1, RAP1GDS1, MRPS35, CNBP, DELE1, B3GNT9, P4HA1, SRD5A1, NSUN2, MARCHF6, ZNF764, ASCL2, MEGF11, TCERG1L,
VGLL3, AP5B1, EMD, FOXK2, AUTS2, TRIM75, FIGNL1, KCNQ4, CHEK2, NAPSA, IDI1, TCEA3, CCDC9B, SLC15A4, MED14, ZNF12, SRSF1, SRF, ACBD3, CEBPB, PACS1, SRSF4, APOO, PACS2, PLEKHA2,
CYP4V2, ZNF503, SFTPA2, LHX6, RHBDD1, CLASP2, GOLGA3, FAM135B, RANBP9, KCNB2, TTC28, SFRP5, DMKN, MPP3, RNF39, SHCBP1L, LHX4, BAD, CCDC102A, LINGO1, KIF17, ITGA5, MYDGF, PDCD1, PIK3C2B,
HIVEP3, NRG4, TACSTD2, METTL8, USP32, ATRN, CFAP97, SELENOS, RBX1, PIEZO2, KMT5A, PHF12, MRPL14, SAMTOR, ZNF644, ACVR2B, FBXO44, FXYD7, ELL, EZH1, LGR6, PIK3C2A, NUCB2, PGLS, PPP1R3D,
RFFL, CYP2W1, TOLLIP, UBE3A, PTPN6, SMG5, TMEM79, XPO6, LRP5, C1QL2, ANKRD33B, MARCHF9, GAD2, PPP2R5C, ATG16L2, SNX3, CHPF, HDAC7, ASPHD1, TSEN2, EPHA10, NUAK1, MRPS2, RXRB, OCIAD2,
FYTTD1, ANXA4, XPNPEP3, MTA2, UBE2Z, FAM50A, ADAMTS8, SLCO6A1, SH3KBP1, MAGEF1, C1QTNF8, INTS10, KIRREL2, CRHR1, FTL, SALL1, NFKBIE, PIK3CB, TRPV3, FBLN7, CT47B1, QSER1, CDC50B, AKT3, GCNA,
ZNF83, DLGAP4, TOR2A, PABIR2, CRYZL1, H2BC4, NHERF1, MTMR12, ALAS1, RALGDS, AGO4, ZDHHC1, PLP2, PATJ, SHE, RABL6, SYCE1, TSEN34, SND1, ANO9, FXYD5, UROD, DOCK7, TH, MORC4,
PHLPP2, DCTD, FBXL8, RENBP, AUNIP, PNPLA2, FNDC1, NMT2, DPCD, PHC3, FAM181B, PRAG1, TRIM7, DIRAS1, JMJD6, TNFRSF18, TCEAL5, CLIC3, ZZZ3, COPG2, ECHS1, NUP43, KIF21A, MAF, TMEM35B,
PFKFB4, PLCD1, BRME1, LILRA2, DNAAF3, GAPDH, NSD2, DRAP1, NAT14, DIPK1A, PSIP1, TMEM200B, DAG1, MTSS1, ARFGAP1, ALKBH2, INA, RELL1, GPR75, PGAP2, LRRC20, FAM219A, ATAD3A, TRAPPC10, GPR155,
EIF4G1, PCBP4, TMEM184B, ZNF860, HPCAL4, PLEKHH3, CRYBG1, SNRPD3, GUCD1, PMPCA, ENTR1, LLGL1, VWA1, RBMY1J, TUT4, CNN2, CPSF4, ZFP36L1, GBA2, LRRC45, EXOSC6, TTBK2, LNX2, FIBP, ARF3,
DYNLT2B, BMF, SFRP1, ARHGEF16, MBD5, AMZ2, RUMY1, ELOB, ABHD15, HOOK3, CDK10, ZHX3, LCN10, BRIP1, MSI1, AHNAK2, CCNL2, EPS8L1, PROKR1, MATN1, KIAA1614, HNRNPLL, SNAI3, AKIRIN2, MPZ,
BATF3, BLCAP, UNC119, TMEM161A, INAVA, MARCHF5, EPOP, TUB, CFAP20, SLC30A2, CACNB4, DYNLT4, AK3, SPIN3, PRKX, GCSH, RBM15, SNRPB, NCBP2AS2, KRT2, DRC5, PANO1, CSGALNACT1, PLEK2, NCS1,
SIK3, EEIG1, MMP1, TMEM52, C2CD4D, FAM110A, MBNL3, DUSP8, AP4M1, PLXNB1, NTAN1, FBXO30, SLC9A2, SYT6, CELSR1, TPTEP2-CSNK1E, RIMS3, TIMCC, NCAM2, FBXO33, HMG20B, RAD21L1, WDSUB1, CALML5, MEX3B,
POLR3A, RGS17, RCC2, GLS2, PPM1M, SMARCC1, CLPTM1L, CDK2AP1, SEMA3B, TUBA1B, REV1, APLN, OXT, RBM24, DCLK2, COL1A1, AJAP1, PNMA6E, KLF3, NHSL3, ZNF394, TMEM42, FOXL2NB, RGCC, BMP8B,
PRRC2A, MAX, LRATD2, PUM3, POU5F1, RAX, VOPP1, KRT10, KAT2A, OPRL1, COBL, TEX261, PVALEF, NICOL1, YTHDC1, SLC16A5, ZC3H7A, DNMT3B, COL7A1, ADRA2C, DLGAP3, FAM53A, ADAM17, DHX9, TRPM4,
GXYLT2, ISM2, MOCOS, SLC30A4, LITAFD, SSTR3, TCF24, MORN1, SLC25A33, LYPD3, GSK3B, CEBPD, GRTP1, TMEM60, GALNTL6, CRY1, RIOX1, PHTF1, HMGA1, CYP11A1, DOP1B, SCRT1, IER3IP1, FBXO45, TAOK3,
RNF130, LIPT2, IFNAR2-IL10RB, RASSF3, ANKRD34B, ALX4, ITPRIPL2, COQ6, FBF1, GNG13, FBXO31, SEPHS2, SECTM1, ADM2, PNMA5, MZT2A, ZDHHC18, EIF5AL1, SERPINB9, WWC3, TROAP, PSMG1, B4GALT4, ANKRD13B, NELFCD,
ANKRD29, CAMKK2, PRSS51, AP3D1, ZGLP1, CFL2, MRPL35, ZNF555, CLDN6, LMO4, ERICH1, SDC1, STRN4, FAM193A, ZNF33B, BCL9L, SCRN1, TNFAIP8, ZNF862, PLXNB3, SPNS1, ZDHHC9, MIEF2, KCNK12, PBX2,
CDC25B, CENPB, CTDP1, GABRG3, CPLX1, HORMAD2, B4GALNT1, GPRIN2, SYN3, DDX1, TMCO4, FBXL2, NCOR2, RBPMS, PDLIM3, ZNF318, SPATA31A5, ADAM23, DNAJC22, EXTL1, SPDYE4, HIRIP3, PDCD5, FBXO10, CBX6,
USF3, SELENOW, MATCAP2, NCOA5, GBX2, AADAT, ADCY7, WBP4, KEAP1, ARID3B, SELENON, U2SURP, FUT2, ONECUT2, RAB29, ZCCHC14, TUBB3, C1QTNF1, ARGLU1, NEUROG1, HTR6, DLX2, STARD13, FBRSL1, ZDHHC21,
PGM2L1, MRPL12, NEURL1B, TMEM91, MAP3K8, BTBD9, CYB561, ILDR2, MAEL, MOB1B, MORC3, IRX1, TENT5A, USP28, MROH6, ENAH, BCOR, MAGEC2, CACNB2, MCL1, PPP2R5A, CADM3, GNPTAB, SPATA31A7, LFNG,
PHETA2, CD59, YY1AP1, NDUFS5, NPFFR1, GPR27, STRN, ANKRD36B, ALKBH6, ZDHHC17, TMED7-TICAM2, KRABD3, DMXL2, FERMT3, PYGB, PRPH2, PRMT3, RITA1, TRAPPC14, GPR135, TEX15, RIPK4, CDH17, PIGU, USP44,
DEXI, KLRG2, WDR53, TMEM44, LARP4, PTGIR, STX6, ARPC1B, PNMA8A, GRHL1, ASCC3, TACC3, TMBIM6, BNIPL, MOGAT3, MRTFA, NYAP1, ZNF853, RDH13, CCND2, FGFR1, SCGB3A1, SCYGR3, RNF115, HCRTR1

Gene list: ZNF460
zinc finger protein 460. Zinc finger proteins, such as ZNF272, interact with nucleic acids and have diverse functions. The zinc finger domain is a conserved amino acid sequence motif containing 2 specifically positioned cysteines and 2 histidines that are involved in coordinating zinc. Kruppel-related proteins form 1 family of zinc finger proteins. See ZFP93 (MIM 604749) for additional information on zinc finger proteins.[supplied by OMIM, May 2004] (NCBI Entrez Gene Database, 10794)
Link: https://ncbi.nlm.nih.gov/gene/10794
